Organism: Homo sapiens
Source: SMPDB, Enrichment Map gene sets

Genes (24):
- ppsA
- ybhA
- ptsH
- fbaB
- pykA
- FBP1 (fructose-bisphosphatase 1)
- mtlD
- tpiA
- gpmA
- gpmI
- aceF
- PFKM (phosphofructokinase, muscle)
- eno
- crr
- ptsG
- yggF
- glpX
- PRKG1 (protein kinase cGMP-dependent 1)
- pfkB
- pgi
- fbaA
- mtlA
- pykF
- gapA

Pathway: Glycolysis and Pyruvate Dehydrogenase
Identifier: SMP0000807
